GO term: SMN complex
Species: Xenopus tropicalis
Database: Gene Ontology annotations
Description: A protein complex that contains the survival motor neuron (SMN) protein and at least eight additional integral components, including the Gemin2-8 and Unrip proteins; the complex is found in the cytoplasm and in nuclear Gems, and is involved in spliceosomal snRNP assembly in the cytoplasm and in pre-mRNA splicing in the nucleus.
Identifier: GO:0032797
Synonyms: SMN core complex; survival motor neuron complex
Parent terms: is a Sm-like protein family complex; part of SMN-Sm protein complex
Aspect: cellular component
Evidence codes: IBA biological aspect of ancestor; IEA electronic annotation; ISS sequence or structural similarity

Genes annotated directly (4):
- gemin8 (gem nuclear organelle associated protein 8): part of, IEA; IBA
- fmr1 (fragile X messenger ribonucleoprotein 1): part of, ISS
- gemin2 (gem nuclear organelle associated protein 2): part of, IEA; IBA
- gemin4 (gem nuclear organelle associated protein 4): part of, IEA; IBA

Genes annotated directly: part of, IBA (4):
gemin5, ddx20, gemin6, strap
